ADPGK-AS1
Homo sapiens, miEAA, NPInter precursor

microRNAs (4):
hsa-mir-148a, hsa-mir-148b, hsa-mir-448, hsa-mir-6807
